Organism: Homo sapiens
Source: Harmonizome dataset Pathway Commons Protein-Protein Interactions
Set type: interacting protein
Association: protein-protein associations from low-throughput or high-throughput protein-protein interaction data
Measurement: association by data aggregation

Genes (3):
- ELAVL1 (ELAV like RNA binding protein 1)
- HNF4A (hepatocyte nuclear factor 4 alpha)
- MAGEA11 (MAGE family member A11)

Gene list: TMEM123
transmembrane protein 123. This gene encodes a highly glycosylated transmembrane protein with a high content of threonine and serine residues in its extracellular domain, similar to a broadly defined category of proteins termed mucins. Exposure of some cell types to anti-PORIMIN (pro-oncosis receptor inducing membrane injury) antibody, crosslinks this protein on the cell surface and induces a type of cell death termed oncosis. Oncosis is distinct from apoptosis and is characterized by a loss of cell membrane integrity without DNA fragmentation. This gene product is proposed to function as a cell surface receptor that mediates cell death. [provided by RefSeq, Jul 2008] (NCBI Entrez Gene Database, 114908)
Link: http://www.ncbi.nlm.nih.gov/gene/114908
